Organism: Mus musculus
Source: MSigDB 2026.2.Mm, Mammalian Phenotype Ontology

Members (5):
- Hbs1l (Hbs1-like (S. cerevisiae))
- Dph6 (diphthamine biosynthesis 6)
- Cgrrf1 (cell growth regulator with ring finger domain 1)
- Sik3 (SIK family kinase 3)
- Cog6 (component of oligomeric golgi complex 6)

Gene set: MP_ABNORMAL_CD5_POSITIVE_GAMMA_DELTA_T_CELL_NUMBER
anomaly in the number of CD5+ gamma-delta T cells
Exact source: MP:0013419
